# Cognition Disorders

Organism: Homo sapiens
Source: Comparative Toxicogenomics Database

Marker or mechanism genes (43):
- SLC6A4 (solute carrier family 6 member 4): PMID 23209555
- COMT (catechol-O-methyltransferase): PMID 17123785
- DRD3 (dopamine receptor D3): PMID 15619116
- SLC51B (SLC51 subunit beta): PMID 29382564
- LEPR (leptin receptor): PMID 35192202
- CDK5R1 (cyclin dependent kinase 5 regulatory subunit 1): PMID 17581637
- SLC51A (solute carrier family 51 member A): PMID 29382564
- FOSB (FosB proto-oncogene, AP-1 transcription factor subunit): PMID 24067299
- RAB40AL (RAB40A like): PMID 22581972
- PTGS2 (prostaglandin-endoperoxide synthase 2): PMID 12410334
- BCHE (butyrylcholinesterase): PMID 12003252, 20513442
- AGT (angiotensinogen): PMID 22982863
- HTR2A (5-hydroxytryptamine receptor 2A): PMID 29294249
- MAPT (microtubule associated protein tau): PMID 24556215, 26945731
- EIF2S1 (eukaryotic translation initiation factor 2 subunit alpha): PMID 17406652
- MAOA (monoamine oxidase A): PMID 24402517
- CYP2D4: PMID 20727252
- DRD2 (dopamine receptor D2): PMID 19910723
- CRH (corticotropin releasing hormone): PMID 16039799
- APP (amyloid beta precursor protein): PMID 17406652, 17600377, 21350020, 24189446, 26945731
- FGF14 (fibroblast growth factor 14): PMID 26089778
- AFF4 (ALF transcription elongation factor 4): PMID 25730767
- ABCC4 (ATP binding cassette subfamily C member 4 (PEL blood group)): PMID 29382564
- LAMB2 (laminin subunit beta 2): PMID 30226399
- OXTR (oxytocin receptor): PMID 20347913
- PINK1 (PTEN induced kinase 1): PMID 36804394
- TSC1 (TSC complex subunit 1): PMID 18067135
- SLC4A10 (solute carrier family 4 member 10): PMID 18413482
- PHLDA1 (pleckstrin homology like domain family A member 1): PMID 36155068
- SLC1A1 (solute carrier family 1 member 1): PMID 22575539
- GSK3B (glycogen synthase kinase 3 beta): PMID 24634145
- APOE (apolipoprotein E): PMID 18239197
- SMAD4 (SMAD family member 4): PMID 22158539
- MT2A (metallothionein 2A): PMID 18226494
- FMR1 (fragile X messenger ribonucleoprotein 1): PMID 22043169
- CNR1 (cannabinoid receptor 1): PMID 29294249
- NR0B2 (nuclear receptor subfamily 0 group B member 2): PMID 29382564
- OTC (ornithine transcarbamylase): PMID 8778603
- SLC10A2 (solute carrier family 10 member 2): PMID 29382564
- PSEN1 (presenilin 1): PMID 26945731
- MT1: PMID 18226494
- ZNF41 (zinc finger protein 41): PMID 14628291
- MET (MET proto-oncogene, receptor tyrosine kinase): PMID 20080979

Therapeutic target genes (10):
- BCHE (butyrylcholinesterase): PMID 12003252, 20513442
- CAPN2 (calpain 2): PMID 31672664
- CRNDE (colorectal neoplasia differentially expressed): PMID 36263453
- EPO (erythropoietin): PMID 20833152
- IGF2 (insulin like growth factor 2): PMID 21270887
- MEG3 (maternally expressed 3): PMID 35164634
- OIP5-AS1 (OIP5 antisense RNA 1): PMID 36000339
- SETD7 (SET domain containing 7, histone lysine methyltransferase): PMID 35187972
- VIP (vasoactive intestinal peptide): PMID 8208360
- WDR48 (WD repeat domain 48): PMID 36047109

Identifier: MESH:D003072
